Transcription factor: NFE2L3 (NFE2 like bZIP transcription factor 3)
Species: Homo sapiens
Database: ChEA3 tissue library, pancreas
Content: genes co-expressed with the factor in samples of this tissue

Co-expressed genes (300):
DNAAF5, PHLDA1, RYK, GJC1, LMNB2, SEMA3C, IGF2BP2, EPHB4, UHRF1, NDC1, SIX4, TMPO, TESMIN, IGF2BP3, NT5E, LMNB1, GINS1, RCC2, EZH2, GCNT2, FZD2, BZW2, BUB1, KIF11, CHEK1,
MSH2, NEMP1, NCAPG2, ULBP3, KREMEN2, TCF3, FOXK2, ADGRG6, SMC4, TMEM221, ECT2, CACNG6, EPOP, COLGALT1, CDCA7, CGREF1, FANCI, NLN, BUB1B, RAD54L, UBQLN4, CBX3, CTXN1, DHFR, MCIDAS,
PLK4, SOX9, CKAP5, DLGAP5, PRKCI, ADORA2B, CIT, TTK, ZNF217, LBR, STIL, SHH, HJURP, DNMBP, KIF2C, GAS2L3, POGLUT3, KIF18B, HOXA11, ZMYM1, NCAPD2, POLQ, PFAS, SLC35F2, MCM6,
ZBTB12, TMEM123, CKAP2, RTN4R, NSD2, GNL3LP1, ARHGAP11A, KIF23, CCNJL, PLBD1, MYOF, FMNL2, CAMKK2, NHLRC4, STOX1, XXYLT1, CDK1, TMEM41B, CDK2, ADAM17, BLM, CDC25A, HACD2, RP11-565P22.6, KIF18A,
SMS, KIFC1, WDHD1, SAE1, SLC39A10, NEMP2, DLX4, RACGAP1, RP11-80H5.5, PRC1, GART, VIM, CCNA2, RAB34, MGAT5B, DKK1, P3H2, E2F1, NASP, HASPIN, SRPK1, PAICS, MCM7, MYADM, SLC16A13,
NACC1, DEPDC1, PRR11, CYFIP1, RUMY1, POFUT1, ORAI1, GALNT7, KIF4A, ACTG1, MRGBP, KNTC1, MELK, NCAPG, TOPBP1, NUP107, DTL, E2F8, ASPM, NUP43, CTBP2, RFX5, CKAP2L, SCARB1, TICRR,
TRAP1, HPCAL1, CCNF, NUSAP1, FSD1, RFWD3, MCM3, ASAP2, DDX12P, KIF14, BCL2L12, FIGNL1, EME1, SLC16A1, EIF3B, ARHGEF19, PRAME, HELLS, CENPH, RNF182, ANLN, CIP2A, NCAPH, AHCY, FOXD1,
KHSRP, ASXL1, TEDC2, LBX2, KIF20A, SRSF2, EFTUD2, SHCBP1, RMI2, KMT5A, DIAPH3, CSPG5, MCM10, ERLIN1, BCORL1, ZDHHC7, TOP2A, ATAD2, AURKA, ICAM5, CEP55, PSRC1, CDCA8, EPHA2, TRERF1,
RP11-551L14.8, PDCD11, GS1-393G12.13, RP11-216L13.21, PARPBP, WDR62, MYC, VANGL1, ASIC1, CANT1, ACTN4, ESPL1, SLC5A6, ZNF887P, SLC38A2, ENTREP3, SBK3, PLPPR3, USP28, SPAG5, CPSF4, NR2F6, RP11-575G13.2, RAET1K, NTN3,
GPSM2, FZD9, CENPO, C1orf226, CENPI, PKMYT1, POLE, PHF13, E2F3, MCM4, GMPS, NPAS1, RTL10, ATP11C, PPARG, HNRNPAB, NUF2, ERCC6L, SMARCD2, NCAPD3, RUMY4, DKKL1, RIPK4, ACOT7, KNL1,
ATIC, RRM2, KIF24, RAD51, TYMS, ATP8B3, INCENP, ANAPC1, TGIF2, KIRREL1, JPT1, ORC1, CDCA5, B4GALT2, UNG, CHAF1A, RCC1L, EIF2S3, TCOF1, ADAM11, CDC25B, EXO1, ATP5MF-PTCD1, ACSF2, HOXA2,
DUXAP8, SNX18P7, CTB-50L17.10, DONSON, FAM220CP, PTPN14, C1QL4, CTD-2318O12.1, ANKRD27, CHEK2, ARL4C, DNA2, CABLES2, NOLC1, TTLL4, HOMER3, FBXW9, FLVCR2, NUP205, PHF6, POLD1, RAD54B, MREG, DLX1, ABCC1
